# ITGB4N

Organism: Homo sapiens
Source: Enrichr library Enrichr Users Contributed Lists 2020
Set type: gene lists contributed by users
Resource: https://maayanlab.cloud/Enrichr

Genes (85):
AGR2, ASPH, CALR, CALU, CKAP4, CLCC1, CLU, CNPY3, CNPY4, COLGALT1, DDOST, DNAJB11, DNAJC10, DNAJC3, DSP, EIF2AK3, EMC1, ERAP1, ERGIC3, ERLIN2, ERP29, FGG, FKBP10, GANAB, GAPDHS,
GDI2, GPX8, GRAMD1A, HSPA5, HYOU1, INHBA, ITGA2, ITGA3, ITGAV, ITGB3, ITGB4, ITGB6, IVL, JUP, L1CAM, LAMA3, LAMA5, LAMB1, LAMB3, LMAN1, LRPAP1, LTBP1, MCFD2, MIA3, MOGS,
NOMO1, NOMO2, NOMO3, NUCB1, NUCB2, OAS2, P4HA1, P4HA2, PDIA3, PDIA4, PDIA5, PKP1, PLOD3, POGLUT1, PON2, PRDX4, PRKCSH, PTGS2, PTK7, RPN1, RPN2, SDF2, SDF2L1, STT3B, SUN2,
TMED10, TMTC3, TOR1AIP1, TTC17, TUBA4A, TUBB2B, TXNDC12, TXNDC5, UGGT1, UGGT2
